PTK2
Homo sapiens, Harmonizome dataset Pathway Commons Protein-Protein Interactions

protein tyrosine kinase 2. This gene encodes a cytoplasmic protein tyrosine kinase which is found concentrated in the focal adhesions that form between cells growing in the presence of extracellular matrix constituents. The encoded protein is a member of the FAK subfamily of protein tyrosine kinases but lacks significant sequence similarity to kinases from other subfamilies. Activation of this gene may be an important early step in cell growth and intracellular signal transduction pathways triggered in response to certain neural peptides or to cell interactions with the extracellular matrix. Several transcript variants encoding different isoforms have been found for this gene, but the full-length natures of only three of them have been determined. [provided by RefSeq, Dec 2010] (NCBI Entrez Gene Database, 5747)

Link: http://www.ncbi.nlm.nih.gov/gene/5747
Set type: interacting protein
Association: protein-protein associations from low-throughput or high-throughput protein-protein interaction data
Measurement: association by data aggregation

Genes (1146):
AAK1 ABI1 ABL1 ABL2 ABR ACAD11 ACAP2 ACOT11 ACOX3 ACSF2 ACTB ACTN1 ACTN4 ACVR1 ACVR1B ACVR2B ADAM10 ADAM28 ADCK1 ADK ADRM1 AFDN AFF4 AGK AHNAK
AHRR AIDA AKT1S1 ALDOA ALK ALPK3 AMPH ANAPC5 ANAPC7 ANGPTL4 ANKFY1 ANKRD11 ANP32A ANXA1 ANXA11 ANXA2 ANXA3 ANXA4 ANXA5 ANXA6 ANXA7 ANXA9 AP1G1 AP1M2 AP1S1
AP2A1 AP2A2 AP2B1 AP2M1 AP3B1 AP3D1 AP3M1 AP3S1 APBB1IP APC APP APPL2 ARAF ARAP1 ARAP3 ARCN1 ARF1 ARF4 ARF6 ARFGEF1 ARFGEF2 ARFRP1 ARHGAP1 ARHGAP10 ARHGAP17
ARHGAP18 ARHGAP26 ARHGAP35 ARHGAP8 ARHGEF1 ARHGEF10L ARHGEF2 ARHGEF26 ARHGEF28 ARHGEF7 ARL1 ARL15 ARL2 ARL5A ARL6IP1 ARL8A ARL8B ASAH1 ASAP1 ASPSCR1 ATAD3B ATF2 ATG12 ATG3 ATG5
ATG7 ATM ATP2A2 ATP2B4 ATP5F1A ATP5F1B ATP5F1C ATP6V0C ATP6V0D1 ATP6V1A ATP6V1B2 ATP6V1C1 ATP6V1C2 ATP6V1D ATP6V1E1 ATP6V1G1 ATP6V1H ATR ATXN10 AURKA AURKB AXL AZI2 BAIAP2 BAZ1A
BAZ1B BBS10 BCAP29 BCAP31 BCAR1 BCAR3 BCCIP BCL2 BCR BET1 BIN1 BLK BLOC1S1 BLOC1S2 BLOC1S4 BLOC1S5 BLOC1S6 BMP2K BMPR1A BMX BNIP1 BRAF BRD3 BRD4 BTK
C2CD5 CAB39 CACYBP CAD CADPS2 CALM1 CALR CAMK2A CAMK2B CAMK2D CAMK2G CAMKK2 CANX CASK CASP3 CASP6 CASP7 CAV1 CBL CBLB CCDC50 CCL11 CCNA1 CCND1 CCNH
CCR5 CD247 CD3D CD3E CD3G CD4 CD47 CD79B CDC23 CDC42 CDC42BPA CDC42BPB CDC42BPG CDC42SE2 CDC5L CDCP1 CDIPT CDK1 CDK11A CDK12 CDK13 CDK2 CDK3 CDK4 CDK5
CDK7 CDK9 CENPV CFL1 CHD3 CHD4 CHEK1 CHMP1A CHMP1B CHMP2A CHMP5 CHMP6 CHP1 CIB1 CISD2 CKAP4 CKAP5 CLASP2 CLCN7 CLK1 CLN5 CLPB CLTA CLTC CNGA1
CNGA3 CNGB1 CNGB3 CNN2 CNPY3 COG3 COG4 COG5 COL4A3 COMMD3 COPB1 COPB2 COPE COPG1 COPZ1 COQ8A CPLX1 CPNE1 CPNE3 CRK CRKL CSE1L CSK CSNK1A1 CSNK1A1L
CSNK1D CSNK1E CSNK1G1 CSNK1G2 CSNK1G3 CSNK2A1 CSNK2A2 CSNK2B CSPG4 CTNNA1 CTNNB1 CTNND1 CTSA CTTN CUX1 CXCL10 CXCL11 CXCL12 CXCL13 CXCL9 CXCR3 CXCR4 DAG1 DCC DCK
DCTN2 DCTN3 DCTPP1 DDR1 DDX39A DGKK DGKQ DIAPH1 DIDO1 DLGAP3 DNAJA1 DNAJA2 DNAJA3 DNM1L DNM2 DNMBP DOCK1 DOCK5 DOCK6 DOK1 DOK2 DOP1B DST DTNBP1 DUSP3
DVL1 DVL1P1 DVL2 DVL3 DYNC1H1 DYNC1I2 DYNC1LI1 DYNC1LI2 DYNLL1 DYNLRB1 DYRK1A ECSIT EDIL3 EEF1A1 EEF1G EFNA1 EFNB1 EFNB2 EFNB3 EFS EGFR EHD1 EHD4 EIF2AK1 EIF2AK4
EIF2B1 EIF2B2 EIF2B3 EIF2B4 EIF2B5 EIF2D EIF2S2 EIF2S3 EIF3E EIF3J EIF4E3 EIF5A2 ELAVL1 ELMO3 EPB41L2 EPB41L5 EPHA2 EPHA5 EPHA7 EPHB1 EPHB2 EPHB3 EPHB4 EPHB6 EPS8
EPS8L2 EPS8L3 ERBB2 ERBB3 ERBIN ERGIC1 ERGIC2 ERGIC3 ERLIN1 ERLIN2 EXOC1 EXOC2 EXOC3 EXOC4 EXOC5 EXOC6 EXOC7 EXOC8 EXPH5 EZR F11R F13A1 FASTKD4 FBP1 FCER1A
FCER1G FER FERMT1 FES FGA FGB FGD3 FGD4 FGFR1 FGG FGR FHL2 FIG4 FLII FLNA FLNB FLOT1 FLT1 FLT4 FN1 FNBP1L FRMPD3 FRYL FYN FZD2
G3BP1 GAA GADD45GIP1 GAK GALC GAPDH GAPVD1 GBA1 GBF1 GDI2 GDNF GFPT1 GFRA1 GIGYF2 GIT1 GIT2 GLYR1 GM2A GNA11 GNAI1 GNAI2 GNAI3 GNAO1 GNAQ GNAS
GNAZ GNB1 GNG2 GOLGA7 GOLIM4 GOLPH3 GOLPH3L GOLT1B GOPC GOSR1 GOSR2 GPRC5A GRAMD1A GRB2 GRB7 GRIPAP1 GRTP1 GSK3A GSK3B GSN GTPBP1 GZMB H1-4 H2BC7 HAUS1
HAUS3 HAX1 HCFC1 HCK HES1 HGS HIP1 HIP1R HIPK1 HLA-B HLA-C HLA-DRA HLA-DRB1 HNF4A HNRNPF HNRNPH1 HNRNPK HNRNPU HOOK1 HOOK2 HRAS HRNR HSP90AA1 HSP90AB1 HSPA1B
HSPA5 HSPA8 HSPA9 HSPB1 HSPD1 HTT IFNG IFNGR1 IGF1R IGHE IGHM IKBKE ILK ILKAP INPPL1 INSR IPCEF1 IQGAP1 IQGAP2 IQGAP3 IRAK1 IRF9 IRS1 IST1 ITGA2B
ITGA4 ITGA5 ITGAV ITGB1 ITGB2 ITGB3 ITGB4 ITGB5 ITGB7 ITPK1 JAK1 JAK2 KCNJ3 KCNMA1 KDR KHDRBS1 KIF11 KIF1A KIF20B KIF2A KIF4A KIF5B KIFC1 KIT KLC1
KLC2 KLC4 KNTC1 KPNB1 KRAS KRT1 KRT14 KRT17 KRT5 KRT6A LAMP1 LAMP2 LAMTOR3 LANCL1 LCK LEMD3 LGMN LGR5 LIMK1 LIMK2 LIN7C LMO7 LPAR1 LPAR2 LPAR3
LPXN LRBA LRCH4 LRP10 LRRC59 LSG1 LSM14A LYN MAD2L1 MAL MAP1S MAP2K2 MAP2K3 MAP2K4 MAP3K1 MAP3K11 MAP3K2 MAP3K3 MAP3K4 MAP4K2 MAP4K3 MAP4K5 MAPK1 MAPK13 MAPK14
MAPK15 MAPK3 MAPK6 MAPK7 MAPK8 MAPK8IP3 MAPK9 MAPKAPK2 MAPKAPK3 MAPRE1 MARK1 MARK2 MARK3 MARK4 MCM2 MDM2 MELK MERTK MET MICAL1 MLLT1 MNAT1 MOB1B MON2 MOSPD2
MS4A2 MST1R MTOR MVB12A MVP MYH9 MYO6 MYO7B MYOF NAAA NACAD NAGLU NAPA NAPG NASP NCAM1 NCAPG NCK1 NCK2 NCKIPSD NCSTN NECTIN1 NECTIN3 NEDD1 NEDD8
NEDD9 NEK11 NEK6 NEK9 NEO1 NEU1 NF1 NF2 NIBAN2 NKIRAS2 NLK NQO2 NRAS NRBP1 NRF1 NRG1 NSF NSMCE3 NTN1 NTRK1 NUAK1 NUDC NUP50 ORAI1 OSBP
OSBPL10 OSBPL11 OSBPL3 OSBPL8 OXSR1 PACSIN2 PAK1 PAK4 PARP1 PCSK1 PCTP PCYOX1 PDCD4 PDCD6 PDCD6IP PDE4A PDGFRB PDHA1 PDPK1 PDS5A PDS5B PDZD8 PEX19 PF4 PGAM5
PHB1 PHB2 PHKG2 PHLDA2 PHLDA3 PIAS1 PICK1 PIK3C2A PIK3C2B PIK3C3 PIK3CA PIK3CB PIK3CD PIK3CG PIK3R1 PIK3R2 PIK3R3 PIK3R4 PIN1 PIP4K2A PIP4K2B PIP4K2C PIP5K1A PIP5K1B PIP5K1C
PITPNA PITPNB PITPNM1 PKD1 PKM PKMYT1 PKN1 PKN2 PKN3 PKP2 PLA2G4A PLA2G4B PLCG1 PLEC PLEK2 PLEKHA1 PLEKHA2 PLEKHA5 PLEKHA7 PLEKHF2 PLEKHG3 PLEKHH1 PLIN3 PLK1 PLK4
PLS1 PMF1 PPM1A PPM1B PPP1CA PPP1CB PPP1R7 PPP1R9B PPP2CA PPP2R1B PPP2R2A PPP4R3A PPP5C PPT1 PRAF2 PRKAA1 PRKAB1 PRKAB2 PRKAG1 PRKAR2A PRKCA PRKCB PRKCD PRKCG PRKCQ
PRKD2 PRKDC PSAP PSEN1 PTAFR PTEN PTK2B PTP4A1 PTPN1 PTPN11 PTPN12 PTPN13 PTPN18 PTPN23 PTPN6 PTPN9 PTPRH PTRH2 PXN RAB10 RAB11B RAB13 RAB14 RAB17 RAB18
RAB19 RAB1A RAB1B RAB20 RAB21 RAB23 RAB25 RAB2A RAB33B RAB35 RAB3GAP1 RAB3GAP2 RAB43 RAB5A RAB5B RAB5C RAB6A RAB7A RAB8A RAB9A RABAC1 RABEP1 RABL2A RABL3 RABL6
RAC1 RACGAP1 RACK1 RALA RALB RAN RANBP1 RANBP17 RANGAP1 RAP1A RAP1B RAP1GDS1 RAP2B RAPGEF1 RAPGEF4 RASL11A RB1 RB1CC1 RBSN RBX1 REPS1 RET RGS1 RHEB RHOA
RHOB RHOC RHOF RHOG RHOT1 RHOT2 RHOU RIC8A RIF1 RIMS1 RIN1 RINT1 RIPK1 RIPK2 RMND1 ROCK1 ROCK2 RPL10A RPL13 RPL23 RPL28 RPL38 RPL5 RPS10 RPS13
RPS24 RPS6KA1 RPS6KA2 RPS6KA3 RPS6KA4 RPS6KA5 RPS6KA6 RPS6KB1 RRAS RRAS2 RSF1 RSU1 RTN3 RUFY1 S100A11 SACK1A SACM1L SAE1 SAR1A SCAMP1 SCAMP2 SCAMP3 SCAMP4 SCARB2 SCFD1
SCFD2 SCP2 SCYL1 SDC4 SDF4 SEC16A SEC22B SEC23A SEC31A SEC61A1 SEC61B SEC61G SEL1L SELE SELENBP1 SEPTIN10 SEPTIN11 SEPTIN14 SEPTIN2 SEPTIN7 SEPTIN8 SEPTIN9 SFN SFT2D2 SFT2D3
SGK1 SGK3 SH2D3A SH3BP1 SH3BP2 SH3GL1 SH3GL2 SH3GLB1 SH3GLB2 SH3KBP1 SHB SHC1 SHD SIGMAR1 SIK2 SIK3 SIRPA SKP1 SLC24A1 SLC24A2 SLC25A3 SLC25A33 SLC25A5 SLC30A9 SLC3A2
SLK SMAD2 SMAD4 SMC1A SMC2 SMC3 SMC4 SNAP23 SNAP29 SNAPIN SNF8 SNPH SNTB2 SNX1 SNX12 SNX13 SNX14 SNX15 SNX17 SNX2 SNX27 SNX3 SNX4 SNX5 SNX6
SNX7 SNX8 SNX9 SOCS2 SOCS3 SORBS1 SPC25 SPECC1L SPEG SPTBN1 SRC SRPK1 SRRM2 SSB STAG1 STAM STAMBPL1 STAP2 STARD10 STARD5 STARD7 STAT1 STAT3 STAT5A STAT5B
STAT6 STEAP3 STK16 STK38 STK39 STK4 STOML2 STUB1 STX12 STX16 STX17 STX18 STX3 STX4 STX5 STX7 STXBP2 STXBP3 SWAP70 SYK SYNE2 SYNJ2BP TAGLN2 TANK TAOK1
TAOK3 TAP1 TAP2 TBC1D1 TBC1D10B TBC1D15 TBC1D17 TBC1D4 TBC1D9B TBK1 TBKBP1 TEC TELO2 TESK2 TFRC TGFB1I1 TGFBR1 TGFBRAP1 TJP1 TJP2 TLN1 TLN2 TM9SF1 TMED1 TMED10
TMEM94 TMX1 TNFAIP8 TNFRSF14 TNFRSF1A TNIK TNK1 TNK2 TNS1 TNS3 TOM1 TP53 TP53BP2 TPX2 TRAF2 TRAPPC3 TRAPPC4 TRAPPC5 TRIM24 TRIM28 TRIM29 TRIM72 TRIO TRIP6 TRPC3
TRPC6 TRPV6 TRRAP TSC1 TSC2 TSG101 TTC19 TTI1 TTN TUBA1A TUBA1B TUBB TUBGCP2 TXLNA TXLNG TXN TYK2 UBB UBC UBE2H UCHL3 UHRF1 ULK3 UNC93B1 URGCP
USE1 USH1C USO1 USP8 USP9X VAC14 VAMP3 VAMP7 VAMP8 VAPA VAPB VASP VAV1 VAV2 VAV3 VCAM1 VCL VEGFA VIPAS39 VPS11 VPS16 VPS18 VPS25 VPS26A VPS28
VPS29 VPS33A VPS33B VPS35 VPS36 VPS37B VPS39 VPS45 VPS4A VPS4B VPS51 VPS52 VRK1 VTA1 VTI1A VWF WAS WASF2 WASH2P WASHC2A WASHC4 WASHC5 WASL WDFY1 WDFY3
WEE1 WIPF1 WIPF2 WLS WNT5A XPO4 XPO7 XPOT YES1 YIF1A YKT6 YWHAE YWHAQ YWHAZ ZAP70 ZFPL1 ZFYVE1 ZNF331 ZW10 ZWILCH ZWINT
